microRNA set: GO0035326 enhancer binding
Species: Homo sapiens
Database: miEAA, miRWalk GO mature

microRNAs (23):
- hsa-let-7a-5p
- hsa-let-7b-5p
- hsa-let-7f-5p
- hsa-miR-1-3p
- hsa-miR-101-3p
- hsa-miR-124-3p
- hsa-miR-125a-5p
- hsa-miR-133a-3p
- hsa-miR-145-5p
- hsa-miR-149-5p
- hsa-miR-16-5p
- hsa-miR-186-5p
- hsa-miR-193b-3p
- hsa-miR-199a-5p
- hsa-miR-21-5p
- hsa-miR-218-5p
- hsa-miR-22-3p
- hsa-miR-27a-3p
- hsa-miR-29b-3p
- hsa-miR-335-5p
- hsa-miR-34a-5p
- hsa-miR-625-5p
- hsa-miR-99b-5p
